spondylometaphyseal dysplasia with corneal dystrophy
Saccharomyces cerevisiae S288C, Alliance of Genome Resources disease annotations

A spondylometaphyseal dysplasia characterized by spondylometaphyseal dysplasia and corneal dystrophy that has material basis in homozygous or compound heterozygous mutation in the PLCB3 gene on chromosome 11q13.1.

Identifier: DOID:0112303
Synonyms: PLCB3-RELATED CONDITION; SMDCD
Parent terms: is a autosomal recessive disease; is a spondylometaphyseal dysplasia; is a corneal dystrophy
Evidence codes: IEA electronic annotation

Associated genes (1):
- PLC1 (phosphatidylinositol phospholipase C): implicated via orthology, IEA based on PLCB3 (Hsa)
